Set: GOCC_PRESYNAPSE
Species: Mus musculus
Database: MSigDB 2026.2.Mm, GO cellular component
Description: presynapse
Exact source: GO:0098793

Members (936):
Aak1, Abcc8, Ache, Actb, Actg1, Adam10, Adam11, Adam23, Adcy1, Adcy8, Adcyap1, Adgrl1, Adora1, Adora2a, Adora2b, Adora3, Adra1a, Adra2a, Adra2c, Adrb2, Adrm1, Adrm1b, Afdn, Amph, Anks1b,
Ano1, Ano2, Anp32e, Anxa5, Ap1b1, Ap1g1, Ap1s1, Ap1s2, Ap2a1, Ap2a2, Ap2b1, Ap2m1, Ap2s1, Ap3b2, Ap3d1, Ap3m2, Ap3s1, Ap3s2, Apba1, Apba2, Apbb1, Apbb1ip, Apc, Aph1a, App,
Appl1, Aqp1, Arf6, Arfgap3, Arfgef2, Arhgap44, Arl6ip5, Arpc2, Atcay, Atg7, Atg9a, Atm, Atp1a3, Atp2b1, Atp2b2, Atp2b3, Atp2b4, Atp6ap1, Atp6ap1l, Atp6ap2, Atp6v0a1, Atp6v0a4, Atp6v0c, Atp6v0d1, Atp6v0e2,
Atp6v1a, Atp6v1b1, Atp6v1b2, Atp6v1c1, Atp6v1d, Atp6v1e1, Atp6v1f, Atp6v1g1, Atp6v1g2, Atp6v1g3, Atp6v1h, Atp8a1, Atr, Bace1, Baiap2, Baiap3, Bcl2l1, Bdnf, Begain, Best1, Bin1, Bloc1s6, Bltp1, Blvrb, Borcs5,
Brsk1, Bsn, Btbd8, C1qa, C1qb, C1qbp, C1qc, C1ql1, C9orf72, Cabp4, Cacna1a, Cacna1b, Cacna1c, Cacna1d, Cacna1e, Cacna1h, Cacna2d1, Cacna2d2, Cacna2d3, Cacnb1, Cacnb2, Cacnb4, Cad, Cadm1, Cadm3,
Cadps, Cadps2, Calb1, Calb2, Calca, Calcrl, Calm1, Calm2, Calm3, Calml3, Camk2a, Canx, Cap1, Capn1, Capn2, Car14, Cask, Casr, Cbarp, Cck, Cckar, Ccl2, Cd200, Cd24a, Cd44,
Cd47, Cdh1, Cdh10, Cdh2, Cdh8, Cdh9, Cdk16, Cdk5, Cdk5r1, Cdk5r2, Celsr3, Chrd, Chrm1, Chrm2, Chrm3, Chrm4, Chrna1, Chrna2, Chrna3, Chrna4, Chrna5, Chrna6, Chrna7, Chrnb2, Chrnb3,
Clcn3, Cln3, Cln8, Clta, Cltb, Cltc, Cnga1, Cngb1, Cnr1, Cnrip1, Cntn1, Cntn5, Cntn6, Cntnap1, Cntnap2, Cntnap4, Cops4, Cops5, Cplx1, Cplx2, Cplx3, Cplx4, Crh, Crhbp, Crhr2,
Crmp1, Ctbp1, Ctbp2, Ctnna2, Ctnnb1, Ctnnd1, Ctsd, Cttnbp2, Cxadr, Cyfip1, Cyp19a1, Cyp46a1, Cyth1, Cyth2, Daam1, Dao, Dbh, Dbi, Dbnl, Dcx, Ddc, Ddn, Dennd1a, Dgki, Dgkq,
Diaph1, Disc1, Dixdc1, Dlg1, Dlg2, Dlg4, Dmd, Dmxl2, Dnajc5, Dnajc6, Dnm1, Dnm1l, Dnm2, Dnm3, Dnmbp, Doc2a, Doc2b, Doc2g, Dpysl2, Drd1, Drd2, Drd4, Dstn, Dtnbp1, Dvl1,
Eea1, Efnb1, Efnb2, Efnb3, Efr3a, Egflam, Ehd1, Elfn1, Elk1, Entpd1, Epb41l1, Epha3, Epha4, Ephb2, Epn1, Eps15l1, Erbb2, Erbb4, Erc1, Erc2, Esr1, Exoc3, Exoc4, Exoc7, Faah,
Fam107a, Fbxl20, Fbxo45, Fcho1, Fcho2, Fkbp1a, Flot1, Flot2, Flrt2, Flrt3, Fmr1, Fosl1, Fus, Fxr1, Fxr2, Fxyd6, Fzd3, Gabbr1, Gabbr2, Gabra2, Gabra3, Gabra5, Gabra6, Gabrb1, Gabrb2,
Gabrb3, Gabrr1, Gad1, Gad2, Gap43, Gda, Gdi1, Ghrh, Gipc1, Git1, Git2, Glra1, Glra3, Glul, Gm45837, Gna11, Gnao1, Gnaq, Gnb2, Gnb5, Gng7, Gnrh1, Got1, Gpc4, Gper1,
Gpm6a, Gpr151, Gpr158, Grap, Grb2, Gria1, Gria2, Gria3, Gria4, Grik1, Grik2, Grik3, Grik4, Grik5, Grin1, Grin2a, Grin2b, Grin2d, Grin3a, Grin3b, Grip1, Gripap1, Grk2, Grk3, Grm1,
Grm2, Grm3, Grm4, Grm7, Grm8, Grn, Gsk3b, Gucy1b1, Hap1, Hcn1, Hcn3, Hcn4, Hip1, Hnrnpab, Hnrnpk, Hnrnpr, Hspa8, Htr1a, Htr1b, Htr2a, Htr3a, Htr7, Htt, Ica1, Igsf21,
Igsf3, Igsf8, Il31ra, Ilk, Iqsec1, Iqsec2, Itga2, Itga3, Itpr1, Itpr3, Itsn1, Kalrn, Kcna1, Kcna2, Kcna3, Kcna4, Kcna6, Kcnab2, Kcnc1, Kcnc2, Kcnc3, Kcnc4, Kcnh1, Kcnip3, Kcnj10,
Kcnj11, Kcnj3, Kcnj6, Kcnj8, Kcnj9, Kcnk2, Kcnk9, Kcnma1, Kcnq5, Kctd12, Kctd12b, Kctd16, Kctd8, Kif1a, Kif1b, Kif21a, Kif2c, Kif3c, Kirrel3, L1cam, Lamp1, Lamp5, Lgi3, Lin7a, Lin7b,
Lin7c, Lingo1, Lpar1, Lpar2, Lrfn2, Lrfn3, Lrrc4b, Lrrk2, Lsamp, Madd, Mal2, Map1a, Map1lc3b, Marcks, Marcksl1, Mctp1, Mctp2, Mettl5, Mff, Mgll, Mical1, Mme, Mpp4, Mrtfa, Mrtfb,
Mt3, Mtmr2, Mylk2, Myo5a, Myo5b, Myo6, Napa, Napb, Napepld, Ncam1, Ncs1, Ncstn, Ndel1, Necab2, Necap1, Nectin1, Nefl, Nefm, Nf1, Ngf, Ngfr, Nlgn1, Nlgn2, Nlgn3, Nmu,
Nog, Nos1, Nos1ap, Npff, Nptn, Nptx2, Npy, Npy1r, Npy5r, Nr3c2, Nr4a1, Nrg1, Nrn1, Nrxn1, Nrxn2, Nrxn3, Nsf, Ntf3, Ntf5, Ntm, Ntng1, Ntng2, Ntrk2, Nts, Ntsr1,
Nufip1, Ogt, Ophn1, Opn1sw, Oprd1, Oprk1, Oprm1, Osbpl2, Otof, Oxt, P2rx1, P2rx2, P2rx3, P2rx4, P2rx7, P2ry1, P2ry2, P2ry4, Pacsin1, Pak1, Park7, Pcdh17, Pcdh8, Pclo, Pcsk1,
Pde4b, Pdlim5, Pdyn, Pdzd11, Pebp1, Penk, Pfn1, Pfn2, Pgr, Phaf1, Phb1, Phb2, Phf24, Pi4k2a, Pianp, Pias1, Pias3, Picalm, Pick1, Pik3c3, Pip5k1c, Plekhg5, Pnisr, Pnkd, Pnmt,
Pnoc, Podxl, Polg, Ppfia2, Ppfia3, Ppfia4, Ppfibp1, Ppfibp2, Ppp1ca, Ppp1cc, Ppp2ca, Ppp3cc, Ppt1, Praf2, Prkaca, Prkca, Prkcb, Prkce, Prkcg, Prkn, Prnp, Prph, Prrt1, Prrt2, Prss12,
Prune2, Psen1, Psen2, Psenen, Psmc1, Psmc2, Psmc3, Psmc4, Psmc5, Psmc6, Psmd1, Psmd11, Psmd12, Psmd13, Psmd14, Psmd2, Psmd3, Psmd6, Psmd7, Psmd8, Ptk2b, Ptn, Ptpn5, Ptprd, Ptprn,
Ptprn2, Ptprs, Rab10, Rab11a, Rab11b, Rab14, Rab1a, Rab1b, Rab26, Rab27b, Rab2a, Rab2b, Rab33b, Rab35, Rab3a, Rab3b, Rab3c, Rab3d, Rab3gap2, Rab4a, Rab4b, Rab5a, Rab5b, Rab5c, Rab6a,
Rab6b, Rab7, Rab8b, Rabac1, Rabep1, Rabgef1, Rac1, Rad51, Rapgef3, Rapgef4, Reln, Rgs10, Rgs7, Rgs7bp, Rgs9, Rimbp2, Rims1, Rims2, Rims3, Rmdn3, Rnf112, Rnf138, Rnf216, Rnf34, Rock2,
Rogdi, Ror1, Rph3a, Rph3al, Rpl10, Rpl10a, Rpl12, Rpl13, Rpl13a, Rpl14, Rpl15, Rpl17, Rpl22, Rpl23, Rpl23a, Rpl24, Rpl26, Rpl27, Rpl27a, Rpl28, Rpl29, Rpl32, Rpl34, Rpl35, Rpl35a,
Rpl36, Rpl36a, Rpl37, Rpl37a, Rpl38, Rpl4, Rpl5, Rpl6, Rpl7, Rpl7a, Rpl8, Rpl9, Rplp2, Rps10, Rps11, Rps12, Rps14, Rps15a, Rps16, Rps24, Rps26, Rps27, Rps27a, Rps28, Rps5,
Rps6, Rtn3, Rtn4r, Ryk, S1pr1, S1pr2, S1pr3, S1pr4, S1pr5, Scamp1, Scamp5, Scgn, Scn10a, Scn11a, Scn1a, Scn2a, Scn8a, Scn9a, Scrib, Scrn1, Sdc2, Sdcbp, Sec22b, Sema4c, Sema7a,
Senp1, Senp5, Senp6, Senp7, Septin1, Septin2, Septin3, Septin4, Septin5, Septin6, Septin7, Septin8, Septin9, Sgip1, Sgta, Sh3gl1, Sh3gl2, Sh3gl3, Sh3glb1, Shank2, Shh, Shroom4, Sipa1l2, Slc10a4, Slc17a5,
Slc17a6, Slc17a7, Slc17a8, Slc18a1, Slc18a2, Slc18a3, Slc18b1, Slc1a1, Slc1a2, Slc1a6, Slc1a7, Slc22a1, Slc22a2, Slc22a3, Slc24a2, Slc29a1, Slc29a4, Slc2a1, Slc2a3, Slc2a4, Slc2a8, Slc30a3, Slc32a1, Slc35d3, Slc35f1,
Slc35g2, Slc40a1, Slc4a10, Slc4a8, Slc5a7, Slc6a1, Slc6a11, Slc6a17, Slc6a2, Slc6a3, Slc6a4, Slc6a5, Slc6a7, Slc6a9, Slc8a1, Slc8a2, Slc8a3, Slc9a6, Slc9b2, Smcr8, Snap23, Snap25, Snap29, Snap47, Snap91,
Snapin, Snca, Sncb, Sncg, Snph, Snx1, Snx4, Snx9, Sphk1, Sptbn2, Srcin1, Sri, Srpk2, Srsf10, Ston1, Ston2, Stx11, Stx12, Stx16, Stx19, Stx1a, Stx1b, Stx2, Stx3, Stx4a,
Stx6, Stx7, Stxbp1, Stxbp2, Stxbp3, Stxbp5, Sumo1, Sumo2, Sumo3, Sv2a, Sv2b, Sv2c, Svop, Syap1, Syn1, Syn2, Syn3, Syndig1, Syngr1, Syngr2, Syngr3, Syngr4, Synj1, Synj2, Synpr,
Syp, Sypl1, Sypl2, Syt1, Syt10, Syt11, Syt12, Syt13, Syt2, Syt4, Syt5, Syt6, Syt7, Syt8, Syt9, Tacr3, Tafa4, Tanc1, Tbc1d24, Tenm2, Tenm3, Th, Thy1, Tln2, Tmed9,
Tmem163, Tmem230, Tnik, Tnk2, Tnn, Tor1a, Tpbg, Tprg1l, Trappc4, Trim9, Trio, Trpc1, Trpc5, Trpm7, Trpv1, Tspoap1, Tulp1, Uba52, Ube2i, Ube2l3, Ube2m, Ube3a, Uchl5, Ucn, Ucn3,
Unc13a, Unc13b, Unc13c, Ush2a, Usp14, Usp5, Vac14, Vamp1, Vamp2, Vamp3, Vamp4, Vapb, Vdac1, Vdac2, Vdac3, Vps11, Vps16, Vps18, Vps33b, Vps35, Vps45, Vps52, Vti1a, Vti1b, Wdr7,
Wfs1, Whrn, Wnt7a, Xbp1, Ywhag, Ywhah, Zdhhc17, Zfp804a, Znrf1, Znrf2, Zzef1
